GeneRIF Biological Term Annotations
Organism: Homo sapiens
Source: Harmonizome
Statements describing functions of genes distilled from biomedical publications

POLG, SLC25A4 (polgammaa)
PTP4A3, STAT3 (stat3prl3)
G6PD, STAT3 (stat35)
AKT1, MAPK1 (il5related)
TWNK, POLG, SLC25A4 (polg1)
FOLR1, FOLR2, FOLR3 (folr2)
AMH, GATA4 (proliferationsuppressing)
CXCL1, CXCL9 (ulceretive)
CC2D1A, PDPK1 (pdk1akt)
JAG1, STAT3, TP63 (stat3p63jaggednotch)
IL4, IL5 (il5il4)
APEX1, STAT3 (stat3ape1)
BAX, GSK3B (stsinduced)
ADAM17, AREG, EGFR, GRP (grpsrcpi3kpdk1taceamphiregulinegfr)
RLIM, SMURF2, SP1, STMN1, TERF1, TP53 (rlim)
MORF4L1, PALB2 (palb2interacting)
EGFR, JAK2, STAT3 (stat3jak2)
AKT1, FGFR2, MAPK1, MAPK3 (proliferationdifferention)
CDX2, PDX1 (ulcerassociated)
GRPR, ITGB1, MIR335, MIR363 (grprmediated)
CAMK1, PPME1, PPP2CA, SIK2 (sik2pp2a)
IL17A, LCAT (atherosclerosisreview)
IL6, STAT3 (stat3hsp90)
AKT1, RUNX1, RUNX3 (runx3mediated)
ADIPOQ, CYBA, EDN1, MPO, PDGFRB, TNF (atherosclerosisrelated)
ADGRE5, WT1 (invasivenessone)
COCH, SLC26A5 (slc26a5)
GPSM1, SLC16A13 (mir129lep)
CDC42, CTTN, PAK1, PAK2, RAC1 (cdc42rac1dependent)
CDKN2A, CDKN2B, CDKN2B-AS1, SERPINE1 (atherosclerosisassociated)
